Organism: Homo sapiens
Source: Harmonizome dataset HPO Gene-Disease Associations
Set type: phenotype
Association: gene-phenotype associations by mapping disease genes to disease phenotypes
Measurement: association by data aggregation

Genes (11):
- ACTA1 (actin alpha 1, skeletal muscle)
- CFL2 (cofilin 2)
- FLNC (filamin C)
- KBTBD13 (kelch repeat and BTB domain containing 13)
- MYH2 (myosin heavy chain 2)
- MYOT (myotilin)
- NEB (nebulin)
- RYR1 (ryanodine receptor 1)
- TNNT1 (troponin T1, slow skeletal type)
- TPM2 (tropomyosin 2)
- TPM3 (tropomyosin 3)

Gene set: muscle fiber inclusion bodies
Link: http://compbio.charite.de/hpoweb/showterm?id=HP:0100299
